X-linked spondyloepiphyseal dysplasia tarda
Rattus norvegicus, Rat Genome Database disease ontology annotations

A spondyloepiphyseal dysplasia that is characterized by impaired growth of bones of the spine and the ends of long bones in the arms and legs and has material basis in mutation in the SEDL gene on chromosome Xp22.

Identifier: DOID:0080362
Synonyms: SED tarda, X-linked; X-linked SED; X-linked SEDT
Parent terms: is a spinal disease; is a X-linked recessive disease; is a spondyloepiphyseal dysplasia tarda
Evidence codes: ISO sequence orthology

Genes annotated directly (1):
- Trappc2 (trafficking protein particle complex subunit 2): ISO from OMIM; ISO from ClinVar PMID:25741868
